Set: Microglia and Motor Neuron Interaction Dysregulation
Species: Homo sapiens
Database: Enrichr library Elsevier Pathway Collection
Set type: genes taking part in a curated pathway
Resource: http://www.transgene.ru/disease-pathways/

Genes (26):
ADAM10, ADAM17, AKT1, CD200, CD200R1, CDC42, CX3CL1, CX3CR1, DOK1, DOK2, FOS, IL1B, IL6, INPP5D, JUN, MAP2K3, MAP2K6, MAP3K1, MAPK14, NOS2, PDPK1, PTK2B, RAC1, SRC, TNF,
VAV2
